# Increased serum leptin

Organism: Homo sapiens
Source: Human Phenotype Ontology gene annotations

An increased concentration of leptin in the blood.

Genes with this phenotype in their diseases (2):
- MECP2 (methyl-CpG binding protein 2): Rett syndrome (ORPHA:778, occasional)
- ADCY3 (adenylate cyclase 3): body mass index quantitative trait locus 19 (OMIM:617885, 3/3)

Identifier: HP:0031793
Synonyms: Elevated circulating leptin level
Parent terms: is a Abnormal circulating leptin concentration
